# adipose-derived_stem_cell

Organism: Homo sapiens
Source: Enrichr library Jensen TISSUES
Set type: genes or proteins expressed in a tissue or cell type
Resource: http://tissues.jensenlab.org/

Genes (33):
ACAN BDNF BGLAP BMP2 BMP6 CD34 CD44 ENG FGF2 HBA1 HGF HSA-MIR-490-5P ITGA4 ITGB1 MCAM MIR4287 NANOG NES NKX2-5 NT5E PLCL1 POU5F1 PPARG PTPRC RUNX2
SOX2 SOX9 SPP1 TGFB1 TGFB3 THY1 VEGFA VWF
